# Human alphaherpesvirus 2 DNA polymerase processivity subunit (gene: UL42)

Organism: Homo sapiens
Source: Enrichr library Virus-Host PPI P-HIPSTer 2020
Set type: human proteins that interact, or are predicted to interact, with a virus or viral protein
Resource: http://phipster.org/

Genes (24):
BRCA1, CD8A, CTNNB1, DIAPH1, ESR1, FASLG, FN1, GRB2, PCNA, SFN, SRC, SRPK2, STAT1, STAT3, TERF1, TERF2, UBC, VARS1, YWHAB, YWHAE, YWHAG, YWHAH, YWHAQ, YWHAZ
